Chronic Inflammation
Homo sapiens, miEAA, HMDD precursor

microRNAs (13):
- hsa-let-7b
- hsa-let-7e
- hsa-mir-130a
- hsa-mir-142
- hsa-mir-143
- hsa-mir-146a
- hsa-mir-148a
- hsa-mir-155
- hsa-mir-338
- hsa-mir-34a
- hsa-mir-92b
- hsa-mir-99a
- hsa-mir-99b
